Organism: Rattus norvegicus
Source: Alliance of Genome Resources disease annotations
Evidence codes: IEA electronic annotation

Associated genes (1):
- Cog2 (component of oligomeric golgi complex 2): implicated via orthology, IEA based on COG2 (Hsa)

Disease: congenital disorder of glycosylation type IIq
A congenital disorder of glycosylation type II that has material basis in an autosomal recessive mutation of the COG2 gene on chromosome 1q42.2.
Identifier: DOID:0070269
Synonyms: CDG2Q; CDG IIq; CDGIIq; COG2-CDG; COG2-related congenital disorder of glycosylation; congenital disorder of glycosylation type 2Q
Parent terms: is a congenital disorder of glycosylation type II; is a autosomal recessive disease
